# pantoprazole

Organism: Homo sapiens
Source: DSigDB
Evidence: approved drug, PubChem bioassay activity

Targets (7):
- VDR (vitamin D receptor): Potency 39.8107 uM
- NFE2L2 (NFE2 like bZIP transcription factor 2): Ratio Potency (uM) 22.8157 uM
- AHR (aryl hydrocarbon receptor): AhR Potency (uM) 13.3332 uM
- SLC47A2 (solute carrier family 47 member 2): IC50 43.2 uM
- MAPT (microtubule associated protein tau): Potency 25.1189 uM
- SLC47A1 (solute carrier family 47 member 1): IC50 2.8 uM; IC50 43.2 uM
- SLC22A2 (solute carrier family 22 member 2): IC50 1.5 uM
